# rhombomere 5 development (GO:0021571)

Organism: Mus musculus
Source: miEAA, GO Annotations indirect mature

microRNAs (9):
- mmu-miR-155-5p
- mmu-miR-466l-5p
- mmu-miR-547-3p
- mmu-miR-877-5p
- mmu-miR-466d-5p
- mmu-miR-129-5p
- mmu-miR-466k
- mmu-miR-466i-5p
- mmu-miR-5132-5p
